# negative regulation of Rho guanyl-nucleotide exchange factor activity

Organism: Mus musculus
Source: Gene Ontology annotations
Aspect: biological process
Evidence codes: IMP mutant phenotype; ISO sequence orthology

Any process that stops, prevents or reduces the frequency, rate or extent of Rho guanyl-nucleotide exchange factor activity.

Genes annotated directly (2):
- Ripor1 (RHO family interacting cell polarization regulator 1): involved in, ISO
- Ripor2 (RHO family interacting cell polarization regulator 2): involved in, IMP PMID:25588844; ISO

Identifier: GO:2001107
Synonyms: negative regulation of Rho guanine nucleotide exchange factor; negative regulation of RhoGEF
Parent terms: is a negative regulation of guanyl-nucleotide exchange factor activity
